Organism: Homo sapiens
Source: Enrichr library Enrichr Users Contributed Lists 2020
Set type: gene lists contributed by users
Resource: https://maayanlab.cloud/Enrichr

Genes (308):
ACOT12, ACSL1, ACTA1, ACTA2, ACTG2, ADAM32, AMBP, AMTN, ANKRD22, ANKRD29, AQP4, AREG, ARHGAP24, ARHGAP26, ARHGEF38, ATF7IP2, B3GALT1, BAG2, BATF3, BICC1, BNC1, C1QL2, C2CD4B, C5, C8orf44-SGK3,
CABP7, CACNG4, CD36, CD47, CDH12, CDH18, CDH4, CDH9, CDHR3, CDX2, CEBPA, CHRDL1, CHST9, CKMT2, CLDN2, CNIH3, CNKSR2, CNN1, CNTN2, COL12A1, CPA6, CPM, CRABP1, CREB3L3, CREG2,
CRISP3, CTAGE1, CTAGE15, CTAGE4, CTAGE6, CTAGE8, CTAGE9, CTNND2, CXCL14, CYP1A1, CYTL1, DAW1, DCDC2, DCLK2, DDC, DHRS3, DKK1, DLEU7, DLGAP2, DMD, DPEP1, DPYSL4, DRAM1, DUOX2, DUOXA2,
EFCC1, EPHA7, ETFB, FABP5, FABP5P3, FAM110C, FAM162B, FAM3B, FGB, FGD3, FGFR4, FGG, FILIP1L, FOXA1, FOXA2, FOXD2, FOXF2, FOXP1, FSTL4, GABRA2, GABRA4, GABRB1, GABRP, GADL1, GATA6,
GCNT3, GIPC2, GLP1R, GLTPD2, GNAO1, GNG4, GOLIM4, GPRC5C, GPRIN3, GRM8, GUCY1A2, HCN4, HKDC1, HMGCS2, HNF1A, HNF4G, HORMAD2, HOXB2, HOXB3, HOXB4, HOXC4, HP, HPR, HRH2, HSD11B2,
HSPA12A, IDO1, IGFBP7, IGFL2, IGFL3, IGFL4, IHH, INHBE, IRX3, ITM2C, JPH2, JUN, KCNA4, KCNJ2, KCNK3, KCTD14, KCTD8, KLHDC7A, KRT4, KRT79, LAMA3, LINC00261, LMO7, LMX1B, LONRF2,
LRAT, LRRC26, LRRN3, LRRTM1, LUZP2, LY6H, LYZ, MALL, MECOM, MIA2, MICOS10-NBL1, MKRN3, MMP11, MN1, MNX1, MRS2, MT1X, MT2A, MTTP, MYRIP, NBL1, NEFH, NEGR1, NEURL1B, NFE2L2,
NKD2, NKX2-1, NKX2-8, NMRK2, NPPB, NPW, NPY, NR2F1, NR4A2, NR5A2, NRG1, NRG3, NRSN1, NRTN, NTN1, NTNG1, ODAM, OLFM3, OLFML1, OLIG3, ONECUT1, ONECUT2, OSR2, PADI2, PARD3B,
PAX3, PCDH15, PCDHA1, PCOLCE, PCP4, PCSK1N, PCSK9, PCYT1B, PDE1B, PDE7B, PDGFA, PDZRN4, PGBD5, PHOX2A, PHYHIPL, PIK3AP1, PLA1A, PLCB1, PLCL1, PLXNC1, PMEPA1, POU3F1, POU4F1, PPEF1, PRR15L,
PTGDR, PTGER4, PTPRT, PTX3, RAB33A, RASL11B, RBMS3, RELB, RFX6, RIPPLY3, RNF128, ROBO1, ROBO2, RUNX1T1, SAMD4A, SATB2, SCN3A, SCUBE2, SERPINA1, SFRP5, SGK1, SGK3, SH2D3C, SH3RF2, SHANK1,
SHH, SLC35F4, SLC37A1, SLC4A4, SLC6A2, SLCO5A1, SMIM10L1, SNCAIP, SOCS1, SORBS1, SOWAHD, SOX5, SP5, SPINK1, SPOCK3, SPON1, SPON2, SPTSSB, SRY, SSUH2, STAC, STAMBPL1, STC2, STX11, SULT1E1,
SYT11, TACR3, TAGLN, TAGLN3, TDO2, TENM2, THSD7B, TLR2, TMEM117, TMEM154, TMEM196, TMPRSS2, TMPRSS4, TNS3, TPPP3, TRIL, TTC6, TTPA, TTR, TUBB1, TWIST1, UBALD1, UGT2A3, UNC5A, VAV3,
VIL1, VIT, VRTN, VTN, VWA5B2, ZFP36L2, ZNF503, ZNF703

Set: hESC differentiated to posterior FG, dataset: 68faf4d2cbdaefe22264b89c954693ed
